Organism: Homo sapiens
Source: DISEASES (Jensen lab), experiments channel; confidence from 1 to 5

Genes annotated directly: confidence 1, TIGA (9):
HLA-DQA2, PDLIM4, HLA-DQB2, SLC22A4, LPA, HLA-DRB1, PLG, HLA-DOB, P4HA2

Genes annotated directly: confidence 2, TIGA (5):
BTNL2, HLA-DQA1, HLA-DRB5, HLA-DRA, TSBP1

Term: temporal arteritis
A central nervous system vasculitis that is characterized by inflammation of the lining of arteries, often arteries in the head.
Identifier: DOID:13375
Synonyms: cranial arteritis; giant cell aortic arteritis; giant cell aortitis; Giant Cell Aortitis, Horton's; Giant Cell Arteritis; Horton's Disease
Parent terms: is a autoimmune disease of central nervous system; is a autoimmune disease of cardiovascular system; is a central nervous system vasculitis; is a primary immunodeficiency disease; is a Arteritis; is a vascular skin disease
